hsa-miR-3124-5p
Homo sapiens, Harmonizome dataset TargetScan Predicted Nonconserved microRNA Targets

Link: http://www.targetscan.org/cgi-bin/targetscan/vert_70/targetscan.cgi?mirg=hsa-miR-3124-5p
Set type: microRNA
Association: target gene-microRNA associations predicted using nonconserved miRNA seed sequences
Measurement: association by computational motif search

Genes (16):
- GDF11 (growth differentiation factor 11)
- CLN8 (CLN8 transmembrane ER and ERGIC protein)
- GRIK5 (glutamate ionotropic receptor kainate type subunit 5)
- ACTN1 (actinin alpha 1)
- PHF2 (PHD finger protein 2)
- ACVR1B (activin A receptor type 1B)
- CRTC1 (CREB regulated transcription coactivator 1)
- IER2 (immediate early response 2)
- NRTN (neurturin)
- DNAJB12 (DnaJ heat shock protein family (Hsp40) member B12)
- CORO6 (coronin 6)
- RAPGEF2 (Rap guanine nucleotide exchange factor 2)
- KLHL31 (kelch like family member 31)
- DNAH2 (dynein axonemal heavy chain 2)
- KCTD16 (potassium channel tetramerization domain containing 16)
- IFT22 (intraflagellar transport 22)
